GO term: keratinocyte development
Species: Homo sapiens
Database: Gene Ontology annotations
Description: The process whose specific outcome is the progression of a keratinocyte over time, from its formation to the mature structure.
Identifier: GO:0003334
Parent terms: is a epithelial cell development; part of keratinocyte differentiation
Child terms with annotated genes: corneocyte development (2)
Aspect: biological process
Evidence codes: IEA electronic annotation; IMP mutant phenotype

Genes annotated directly (1):
- EXPH5 (exophilin 5): involved in, IMP PMID:23176819

Genes annotated directly: involved in, IEA (4):
IFT22 IFT27 PLEC KDF1

Further genes annotated to more specific terms (2):
ABCA12 CDSN
